Organism: Mus musculus
Source: MSigDB 2026.2.Mm, Mammalian Phenotype Ontology

Members (16):
- Agl (amylo-1,6-glucosidase, 4-alpha-glucanotransferase)
- Calr (calreticulin)
- Cd36 (CD36 molecule)
- Cxadr (coxsackie virus and adenovirus receptor)
- Epm2a (epilepsy, progressive myoclonic epilepsy, type 2 gene alpha)
- Fnip1 (folliculin interacting protein 1)
- Gaa (glucosidase, alpha, acid)
- Gabarapl1 (GABA type A receptor associated protein like 1)
- Gbe1 (1,4-alpha-glucan branching enzyme 1)
- Gyg1 (glycogenin 1)
- Lamp2 (lysosomal-associated membrane protein 2)
- Nhlrc1 (NHL repeat containing 1)
- Pfkm (phosphofructokinase, muscle)
- Pnpla2 (patatin-like phospholipase domain containing 2)
- Ppp1r3c (protein phosphatase 1, regulatory subunit 3C)
- Prkag2 (protein kinase, AMP-activated, gamma 2 non-catalytic subunit)

Gene list: MP_ABNORMAL_CARDIAC_MUSCLE_GLYCOGEN_LEVEL
any anomaly in the concentration of a readily converted carbohydrate reserve in heart muscle
Exact source: MP:0014070
